Organism: Xenopus tropicalis
Source: Gene Ontology annotations
Aspect: biological process
Evidence codes: IBA biological aspect of ancestor

Genes annotated directly (1):
- myrf (myelin regulatory factor): involved in, IBA

GO term: central nervous system myelin maintenance
The process in which the structure and material content of mature central nervous system myelin is kept in a functional state.
Identifier: GO:0032286
Synonyms: central nervous system myelin sheath maintenance; myelin maintenance in central nervous system
Parent terms: is a myelin maintenance; part of central nervous system myelination
